Phenotype: abnormal mitochondrial genome maintenance
Species: Schizosaccharomyces pombe
Database: PomBase single-locus phenotype annotations
Description: A cellular process phenotype observed in the vegetative growth phase of the life cycle in which mitochondrial genome maintenance is abnormal.
Identifier: FYPO:0000490
Parent terms: is a abnormal cellular process during vegetative growth
Child terms with annotated genes: abolished mitochondrial genome maintenance (1); decreased mitochondrial genome maintenance (1)

Genes whose perturbation gives this phenotype (1):
- cce1 (cruciform cutting endonuclease Cce1): cce1deltaSAP+delta244-258 (partial_amino_acid_deletion, Not assayed or wild type, gel electrophoresis) PMID:12823554; cce1deltaSAP (partial_amino_acid_deletion, Not assayed or wild type, gel electrophoresis) PMID:12823554; cce1delta (deletion, gel electrophoresis) PMID:12823554

Further genes annotated to more specific terms (2):
- msp1 (dynamin family GTPase Msp1)
- tsf1 (translation elongation factor EF-Ts Tsf1)
